Organism: Homo sapiens
Source: ChEA3 tissue library, endocrine glands
Content: genes co-expressed with the factor in samples of this tissue

Co-expressed genes (300):
RP11-109M19.4, AC093084.1, NENFP3, RP11-728D14.6, MTCO2P31, MTND1P29, ATP5F1AP4, RP11-1072N2.4, RP4-633H17.2, MTCO3P7, MTATP6P24, TGIF2LX, RP13-619I2.2, OR4K6P, RP11-131K17.1, OR8A3P, AC073464.6, HIGD1AP2, NFU1P2, AC103563.3, AC008069.2, MRPL50P1, HAUS4P1, MTCO3P24, RP11-638D14.1,
RP11-570J4.2, QTRT1P1, ARL5AP4, ATG3P1, MTND4P27, RP11-85D18.1, CTD-2336H13.1, DPP3P1, KRTAP2-4, RPL17P49, OR56A3, MTCO2P7, RP11-433A19.2, MTND2P22, MTCO2P24, OR11H2, DEFB116, ISCUP1, SLC25A5P9, MTCYBP10, HMGB1P36, KRT38, CTD-2210A23.1, OR12D1, RP11-10A7.1,
RP11-648M2.1, MRPS33P4, ZNF861P, RP11-424E7.3, OR10H5, COX5AP2, RP11-471G13.5, OR2AL1P, OR7E53P, MTND4P34, AC092646.1, FYTTD1P1, RP11-56P9.11, MAGEB18, NDUFA5P10, RP11-555K2.2, RP11-250H24.7, GOT1L1, GREM1, RP11-638O6.1, BCRP9, RP11-378I6.3, RP11-74D3.2, AP000889.2, AC062016.2,
RP11-744K17.3, RP11-810K23.6, AC007253.1, RP11-157E21.3, GHC-1077H7.2, SALL4P1, CTD-2272G21.1, RPL32P14, RPSAP71, VN1R17P, GRAMD4P4, RP3-377O6.2, RP11-756P10.1, MTCO3P31, RP11-35D5.4, CTD-2045M21.1, PRELID3BP7, PIGCP2, PRAMEF12, HMGN1P16, EXOC7P1, OR4C5, RPS12P24, ZNF101P1, AL031601.5,
RP11-1E11.1, AP000641.1, SALL4P6, CTC-320C6.1, AC133551.1, AC013442.1, CTC-327F10.1, OOSP1P1, CTB-187L3.1, RP11-353J17.3, MAGEB4, OR8X1P, RP11-815I22.1, SLC25A6P6, RP11-274M17.2, RP11-323C15.1, DUX4L10, DUX4L11, DUX4L14, DUX4L15, ACTR3BP1, OR51A5P, RP11-769N22.2, OR9I2P, RP11-506B6.5,
RPEP1, VN1R6P, RP11-408E1.1, AC139712.1, ANKRD60, MTCYBP8, HSPA8P13, CTD-2062O1.1, CTD-2128F4.1, OR7E33P, GH2, EIF2AP4, KRTAP4-1, CTD-2314B22.2, FRG2MP, EXTL2P1, MTND4LP20, CTD-2613O8.1, OR8B1P, GXYLT1P1, CYCSP22, RP11-380I10.3, CLDN25, CR848007.5, OR8Q1P,
RP11-1003J3.1, RP11-56P9.4, OR4D7P, RP11-568J23.7, RP11-378N18.1, MTCO3P18, RP11-126O22.5, RP11-111A24.2, MTND1P17, CFTRP2, GAPDHP56, MC3R, RAB11AP2, RP1-60G11.1, RP11-1109M24.15, OR4A4P, GAPDHP53, RP11-341A11.3, LARP1BP3, RP11-89M20.1, PRAMEF33, CTB-47B8.4, RP11-380N8.6, LCE3A, RPS26P30,
RP4-560B9.5, SLC35G4, MTCO2P18, CNOT4P1, GRAMD4P2, RP11-47G4.1, CTD-2160D9.1, RP1-43O17.2, RP11-62C3.10, RP11-232D9.4, MTCO1P7, AC134915.1, RP11-205M3.1, EEF1A1P40, RP11-757O6.7, COX6CP11, ASB17, OR5AL1, MESTP2, ARL2BPP5, RP11-483E23.4, GLYCAM1, EXOSC3P2, OR13K1P, RP4-724P12.1,
RP11-216M21.9, OR12D3, UNCX, AC007394.3, RP11-1109M24.12, RP11-163O19.10, RP11-15D14.1, RP11-474C8.3, OR2M2, RP11-170L3.2, KRT8P27, GAPDHP57, KRTAP21-1, OR5AP1P, RP11-468N14.10, XXBAC-BPGBPG24O18.1, OR1S2, RP11-566F5.1, OR51S1, GLYATL3, RP11-432M8.17, RP11-321E2.11, OR6C75, OR51A7, OR1A2,
AGGF1P4, OR2B4P, OR5W2, ARL6IP1P3, RP11-344G13.2, CTD-2593A12.3, RP11-583F24.3, RP11-322A17.3, MTCYBP31, RP5-1068H6.1, HES3, RP11-373A6.1, OR10H2, RP11-200A13.3, OR8J3, UGT2A2, OR4A9P, AC127383.1, E2F6P4, SAPCD2P2, RP11-505K1.1, RPEP2, BRWD1P1, U82671.8, RP11-400G3.3,
RP11-305F5.2, RP11-157E21.2, OR5M8, AC037482.2, LARP7P4, MTCO3P1, RP11-347C12.9, MTND4LP18, KRTAP4-2, RP11-179H18.8, DUX4L12, OR2T1, OR11G1P, DUX4L25, GS1-54N10.1, NDUFA5P7, OR7A18P, OR9G1, RP13-644M16.2, UBQLN1P1, RP13-177J6.4, RP11-583F24.6, RP3-358H7.1, AC012075.1, RP11-351E7.2,
ARAFP3, IGLVV-66, RP11-384D10.1, KRTAP9-2, IGKV3OR2-5, DEFB121, AP000648.3, MARK2P11, EIF4EP4, NPAP1P7, CLPTM1LP1, DUSP21, RP11-399F4.1, OR4K7P, CCDC34P1, OR3B1P, MTCYBP13, RP5-964H19.2, RP11-548K12.12, BOD1P2, DUX4L13, CRPP1, AC006499.2, MTCO1P54, KRT127P

Transcription factor: TGIF2LY (TGFB induced factor homeobox 2 like Y-linked)
